Set: PMC4439933 F4
Species: Homo sapiens
Database: Enrichr library PFOCR Pathways 2023
Study: PMC4439933
Set type: genes read from a pathway figure of a published paper
Resource: https://pfocr.wikipathways.org/

Genes (16):
- BMP4 (bone morphogenetic protein 4)
- HRAS (HRas proto-oncogene, GTPase)
- NCOA3 (nuclear receptor coactivator 3)
- MAPK1 (mitogen-activated protein kinase 1)
- MAPK3 (mitogen-activated protein kinase 3)
- ERG (ETS transcription factor ERG)
- KRAS (KRas proto-oncogene, GTPase)
- CAT (catalase)
- FGF2 (fibroblast growth factor 2)
- AR (androgen receptor)
- RAP1A (RAP1A, member of RAS oncogene family)
- BMP7 (bone morphogenetic protein 7)
- GRB2 (growth factor receptor bound protein 2)
- NRAS (NRAS proto-oncogene, GTPase)
- E2F1 (E2F transcription factor 1)
- HIF1A (hypoxia inducible factor 1 subunit alpha)
